Organism: Homo sapiens
Source: Enrichr library PheWeb 2019
Set type: genes mapped to variants associated with a trait
Resource: http://pheweb.sph.umich.edu/

Genes (22):
- OSBPL7 (oxysterol binding protein like 7)
- USP24 (ubiquitin specific peptidase 24)
- IQSEC1 (IQ motif and Sec7 domain ArfGEF 1)
- TRPM8 (transient receptor potential cation channel subfamily M member 8)
- ARSF (arylsulfatase F)
- CRIM1 (cysteine rich transmembrane BMP regulator 1)
- PDXP (pyridoxal phosphatase)
- PODXL (podocalyxin like)
- FAM241A (family with sequence similarity 241 member A)
- TENM3 (teneurin transmembrane protein 3)
- TYW3 (tRNA-yW synthesizing protein 3 homolog)
- MYL4 (myosin light chain 4)
- TAFA1 (TAFA chemokine like family member 1)
- ERICH3 (glutamate rich 3)
- CTD-2203A3.1
- CD163L1 (CD163 molecule like 1)
- TP53AIP1 (tumor protein p53 regulated apoptosis inducing protein 1)
- CDC27 (cell division cycle 27)
- AKAP13 (A-kinase anchoring protein 13)
- JAKMIP2 (janus kinase and microtubule interacting protein 2)
- SH3BP1 (SH3 domain binding protein 1)
- AIFM3 (AIF family member 3)

Gene set: Peyronie's disease
